Organism: Mus musculus
Source: Enrichr library MGI Mammalian Phenotype 2017
Set type: genes associated with a phenotype

Genes (29):
- ACSM2A
- Adcy9 (adenylate cyclase 9)
- Adipor1 (adiponectin receptor 1)
- Apoc4 (apolipoprotein C-IV)
- Bbs5 (Bardet-Biedl syndrome 5)
- Bicdl1 (BICD family like cargo adaptor 1)
- Bsnd (barttin CLCNK type accessory beta subunit)
- Cdca8 (cell division cycle associated 8)
- Cpa2 (carboxypeptidase A2, pancreatic)
- Eif4g2 (eukaryotic translation initiation factor 4, gamma 2)
- Elk4 (ETS transcription factor ELK4)
- Epas1 (endothelial PAS domain protein 1)
- Farsa (phenylalanyl-tRNA synthetase, alpha subunit)
- Hsd11b2 (hydroxysteroid 11-beta dehydrogenase 2)
- Lepr (leptin receptor)
- Mtss2 (MTSS I-BAR domain containing 2)
- Rnf25 (ring finger protein 25)
- Rnf7 (ring finger protein 7)
- Slc12a1 (solute carrier family 12, member 1)
- Slc25a4 (solute carrier family 25 (mitochondrial carrier, adenine nucleotide translocator), member 4)
- Slc26a3 (solute carrier family 26, member 3)
- Sptbn2 (spectrin beta, non-erythrocytic 2)
- Stx19 (syntaxin 19)
- Tmt1b (thiol methyltransferase 1B)
- Ucp1 (uncoupling protein 1 (mitochondrial, proton carrier))
- Wnk4 (WNK lysine deficient protein kinase 4)
- Wwox (WW domain-containing oxidoreductase)
- Zbtb24 (zinc finger and BTB domain containing 24)
- Zscan10 (zinc finger and SCAN domain containing 10)

Gene list: MP:0003020 decreased circulating chloride level
